Organism: Homo sapiens
Source: GenCC gene-disease validity submissions

Genes (1):
- ALPL (alkaline phosphatase, biomineralization associated): definitive (autosomal recessive, Myriad Women's Health); definitive (autosomal recessive, G2P) PMID:3174660; strong (semidominant, PanelApp Australia) PMID:19500388 PMID:23688511; definitive (semidominant, Natera)

Disease: hypophosphatasia
Identifier: MONDO:0018570
